Organism: Bos taurus
Source: Gene Ontology annotations
Aspect: biological process
Evidence codes: IEA electronic annotation; ISS sequence or structural similarity

Genes annotated directly (1):
- ILK (integrin linked kinase): involved in, ISS; IEA

GO term: protein localization to cell cortex
A process in which a protein is transported to, or maintained in, the cell cortex.
Identifier: GO:0072697
Synonyms: protein localisation to cell cortex
Parent terms: is a protein localization to cell periphery
